IGSF6 (Homo sapiens): relations recorded in curated interaction databases

IGSF6 interacts with AP3S1 (IntAct/BioGRID) [PMID 28514442, 33961781]; APP (BioGRID) [PMID 21832049]; CANX (IntAct/BioGRID) [PMID 28514442]; CETN3 (IntAct/BioGRID) [PMID 28514442, 33961781]; CWC27 (IntAct/BioGRID) [PMID 28514442, 33961781]; GNPTAB (IntAct/BioGRID) [PMID 28514442, 33961781]; RANGRF (IntAct/BioGRID) [PMID 28514442, 33961781]; UFSP2 (BioGRID) [PMID 33961781].